MTHFR
Homo sapiens, miEAA, NPInter mature

microRNAs (26):
hsa-miR-548b-3p, hsa-miR-519b-3p, hsa-miR-548h-5p, hsa-miR-1303, hsa-miR-22-3p, hsa-miR-519a-3p, hsa-miR-30a-3p, hsa-miR-548i, hsa-miR-548d-3p, hsa-miR-522-3p, hsa-miR-523-3p, hsa-miR-4273, hsa-miR-3156-5p, hsa-miR-1324, hsa-miR-149-3p, hsa-miR-548n, hsa-miR-4263, hsa-miR-148a-3p, hsa-miR-548a-5p, hsa-miR-518e-3p, hsa-miR-1253, hsa-miR-519c-3p, hsa-miR-30e-3p, hsa-miR-548w, hsa-miR-548c-3p,
hsa-miR-30d-3p
